NFKB2 (nuclear factor kappa B subunit 2)
Homo sapiens, ChEA3 tissue library, brain

Content: genes co-expressed with the factor in samples of this tissue

Co-expressed genes (300):
GJD3 SBNO2 MYO1C SLC4A2 KRT80 MYOF PIEZO1 CAVIN1 ITPR3 ITGA3 NIBAN2 ACTN4 TAGLN2 GPRC5A AREG SHC1 KRT7 PXN PFN1 TGFB1 S100A11 EHBP1L1 P4HB TLN1 MYH9
ICAM1 IRAK1 SFN FLNC FLNB RHOD PKM FLNA LAMB3 WDR1 S100A16 C19orf33 MYEOV TGM2 PLEKHG4 RAVER1 KRT8P18 FLII TCIRG1 OSMR SQOR NKX2-8 KRTAP2-3 ZYX FXYD5
CAPN2 CALR SLC7A5 GANAB G6PD FURIN TOR4A XXBAC-BPG246D15.9 PLP2 GRN LOXL2 BCL9L PERM1 PPAN-P2RY11 CTAGE8 TNFRSF12A PLAU FOSL1 CD151 MST1R MSN KIRREL1 ARPC1B ITGB1 LRRC59
CDKN2A ACTN1 EIF4G1 CST6 RRBP1 PKP3 BHLHA15 GJB3 PLEKHN1 SEC61A1 LASP1 SACK1H HCG4P7 RHOC PLOD2 MT1B TXNRD1 EHD2 ECE1 CTB-60B18.22 SLC16A3 CTSZ GALNT2 PRKCSH BNC1
RPS2P5 MYL9 ADGRE5 TAP2 TICAM1 PVR PLOD1 ITGA5 IL24 ASPH LAMC1 LRP10 CGB7 GAL QSOX1 EIF3B ACTB TRIM28 EPS8L2 PLEC TXNDC5 LMNB2 SEMA4B LIF HDGF
LGALS1 CDCP1 NPLOC4 CRIM1 GIPC1 TUBB4B ADAM15 AGRN SCARF2 ARHGEF1 NT5E LAMB1 TMCO4 TRIM25 ABCD1 LAMB2 EIF5A LAMC2 MVP RAC2 SMTN RHOF MCIDAS CAPN1 KCNN4
LMF2 TMEM238 HMGA1 ANXA1 S100A10 CGB8 CNN2 DSG2 HDLBP PPIB HSPG2 SDC1 SLC12A4 NCLN MARVELD1 FOSL2 ESYT1 FKBP10 RP13-1032I1.10 MMP14 PDIA3 S100A6 AKT1 VARS1 ADGRG6
SERPINH1 CAP1 PLOD3 LAMA5 PTK7 ARHGDIA ETS1 SDC4 P2RY2 UNC93B1 EPHA2 FHOD1 IQGAP1 EFEMP2 TSSK5P TPM4 ZBTB7B MAN2B1 RARG ELK3 ARHGEF5 FSTL3 COL4A2 CD109 CAV1
GAPDH TRIP10 CDC42EP1 PSMD2 STXBP2 CAV2 RP11-443P15.2 SLCO1B3 HLA-C CD70 TUBA1C KLF5 LGALS3BP PKN1 CHPF2 TEKTIP1 TNFAIP3 CTSA TGFBR2 RRAS COPZ2 SLC16A13 HLA-A SACK1G PDLIM7
LAPTM4A CLIC4 ABCC3 SLC1A5 EHD4 CTSL TNFRSF1A FN1 MGAT4B MISP VCL EMP3 LAMP1 BMP1 COL5A1 SLC39A7 ALDOA COL6A2 TPD52L2 FGFRL1 MELTF CERS2 FSTL1 TIMP1 ABHD16B
STEAP3 SPINT1 FBN1 CHPF PYGL FBLIM1 SLC52A2 COL7A1 ELF4 HELZ2 RAB34 ANKRD52 SURF4 CSF1 TNFAIP2 MMP2 PLXND1 ERGIC1 SYDE1 VASP EML3 NBEAL2 COL18A1 ISY1-RAB43 PCNX3
MCL1 TRAM2 TNIP1 SND1 RPS6KA4 CAPG SQSTM1 MFGE8 IER3 ITGB3 IGF2R PERP CYBA NUP188 CNOT12 SMG5 KRT18 BSG KRT19 CALU PLXNB2 RPN1 HOXC11 ERRFI1 SELENON
